Organism: Homo sapiens
Source: Alliance of Genome Resources disease annotations
Evidence codes: IAGP association of genotype and phenotype; IEA electronic annotation

Associated genes (1):
- CRYBA1 (crystallin beta A1): implicated via orthology, IEA based on Cryba1 (Mmu) | implicated, IAGP

Disease: cataract 10 multiple types
A cataract that has material basis in heterozygous mutation in the CRYBA1 gene on chromosome 17q11.
Identifier: DOID:0110258
Synonyms: CRYBA1-RELATED DISORDER; CTRCT10
Parent terms: is a autosomal dominant disease; is a cataract
